Organism: Pseudomonas aeruginosa PAO1
Source: Gene Ontology annotations
Aspect: biological process
Evidence codes: IBA biological aspect of ancestor

Genes annotated directly (3):
- xylY (toluate 1,2-dioxygenase subunit beta): involved in, IBA
- antB (anthranilate dioxygenase small subunit): involved in, IBA
- PA2085 (ring-hydroxylating dioxygenase small subunit): involved in, IBA

GO term: 3-phenylpropionate catabolic process
The chemical reactions and pathways resulting in the breakdown of 3-phenylpropionate, the anion of phenylpropanoic acid.
Identifier: GO:0019380
Synonyms: 3-phenylpropionate breakdown; 3-phenylpropionate catabolism; 3-phenylpropionate degradation
Parent terms: is a xenobiotic catabolic process; is a benzene-containing compound metabolic process; is a monocarboxylic acid catabolic process
